Organism: Homo sapiens
Source: miEAA, GO Annotations indirect mature

microRNAs (125):
hsa-let-7b-5p, hsa-miR-106b-5p, hsa-miR-1179, hsa-miR-1199-5p, hsa-miR-1205, hsa-miR-125b-2-3p, hsa-miR-1277-5p, hsa-miR-128-3p, hsa-miR-1286, hsa-miR-1293, hsa-miR-136-5p, hsa-miR-140-3p, hsa-miR-142-5p, hsa-miR-146b-3p, hsa-miR-16-2-3p, hsa-miR-16-5p, hsa-miR-185-5p, hsa-miR-186-3p, hsa-miR-195-3p, hsa-miR-205-5p, hsa-miR-2113, hsa-miR-215-3p, hsa-miR-216a-3p, hsa-miR-218-5p, hsa-miR-27a-3p,
hsa-miR-27b-3p, hsa-miR-3064-3p, hsa-miR-3065-5p, hsa-miR-30a-5p, hsa-miR-31-3p, hsa-miR-3141, hsa-miR-3148, hsa-miR-320d, hsa-miR-329-5p, hsa-miR-335-3p, hsa-miR-338-5p, hsa-miR-340-5p, hsa-miR-3606-3p, hsa-miR-3622a-3p, hsa-miR-3622b-3p, hsa-miR-363-5p, hsa-miR-3671, hsa-miR-3679-3p, hsa-miR-3681-3p, hsa-miR-3688-3p, hsa-miR-369-3p, hsa-miR-370-3p, hsa-miR-374a-5p, hsa-miR-374b-3p, hsa-miR-374b-5p,
hsa-miR-375-3p, hsa-miR-3920, hsa-miR-4280, hsa-miR-4282, hsa-miR-4294, hsa-miR-4303, hsa-miR-4306, hsa-miR-4317, hsa-miR-4433b-3p, hsa-miR-4446-5p, hsa-miR-4457, hsa-miR-4462, hsa-miR-4483, hsa-miR-4517, hsa-miR-4639-5p, hsa-miR-4644, hsa-miR-4652-3p, hsa-miR-4670-3p, hsa-miR-4685-5p, hsa-miR-4716-5p, hsa-miR-4722-5p, hsa-miR-4726-3p, hsa-miR-4743-3p, hsa-miR-4766-3p, hsa-miR-4795-3p,
hsa-miR-4797-5p, hsa-miR-484, hsa-miR-489-3p, hsa-miR-506-5p, hsa-miR-513a-3p, hsa-miR-513a-5p, hsa-miR-513b-5p, hsa-miR-513c-3p, hsa-miR-5192, hsa-miR-548ag, hsa-miR-548ai, hsa-miR-548ao-5p, hsa-miR-548ax, hsa-miR-548ba, hsa-miR-548m, hsa-miR-5583-3p, hsa-miR-5585-5p, hsa-miR-5590-3p, hsa-miR-5692b, hsa-miR-5692c, hsa-miR-570-3p, hsa-miR-570-5p, hsa-miR-578, hsa-miR-607, hsa-miR-6074,
hsa-miR-6124, hsa-miR-6745, hsa-miR-6748-5p, hsa-miR-6751-3p, hsa-miR-6756-5p, hsa-miR-6765-3p, hsa-miR-6766-5p, hsa-miR-6773-3p, hsa-miR-6804-5p, hsa-miR-6807-5p, hsa-miR-6815-3p, hsa-miR-6832-3p, hsa-miR-6837-5p, hsa-miR-6847-3p, hsa-miR-6868-3p, hsa-miR-6880-5p, hsa-miR-6888-3p, hsa-miR-6893-3p, hsa-miR-7-5p, hsa-miR-8076, hsa-miR-873-5p, hsa-miR-877-3p, hsa-miR-889-3p, hsa-miR-892c-5p, hsa-miR-9-5p

microRNA set: regulation of synaptic transmission, GABAergic (GO:0032228)
